Organism: Homo sapiens
Source: Comparative Toxicogenomics Database

Marker or mechanism genes (3):
- IL1B (interleukin 1 beta): PMID 39322069
- SPARC (secreted protein acidic and cysteine rich): PMID 20714283
- TNF (tumor necrosis factor): PMID 34600870

Therapeutic target genes (1):
- TGFB1 (transforming growth factor beta 1): PMID 21351055

Disease: Intervertebral Disc Degeneration
Identifier: MESH:D055959
